Organism: Mus musculus (genes given as human orthologs)
Source: Harmonizome dataset MPO Gene-Phenotype Associations
Set type: phenotype
Association: gene-phenotype associations from phenotyping studies of knockout mice
Measurement: association by various assays depending on phenotype

Genes (13):
- HEPH (hephaestin)
- EXOC6 (exocyst complex component 6)
- SPTB (spectrin beta, erythrocytic)
- KCNA1 (potassium voltage-gated channel subfamily A member 1)
- SLC11A2 (solute carrier family 11 member 2)
- ABCG2 (ATP binding cassette subfamily G member 2 (JR blood group))
- KIT (KIT proto-oncogene, receptor tyrosine kinase)
- HMBS (hydroxymethylbilane synthase)
- UROS (uroporphyrinogen III synthase)
- ANK1 (ankyrin 1)
- KITLG (KIT ligand)
- FECH (ferrochelatase)
- SPTA1 (spectrin alpha, erythrocytic 1)

Gene list: increased porphyrin level
elevated concentration of porphyrins or protoporphyrins (Mammalian Phenotype Ontology, MP_0004147)
Link: http://www.informatics.jax.org/searches/Phat.cgi?id=MP:0004147
